Disease: neurodevelopmental disorder with dysmorphic facies and ischiopubic hypoplasia
Species: Homo sapiens
Database: GenCC gene-disease validity submissions
Identifier: MONDO:0859361

Genes (1):
- NAE1 (NEDD8 activating enzyme E1 subunit 1): limited (autosomal recessive, Ambry Genetics); limited (autosomal recessive, Labcorp Genetics (formerly Invitae)) PMID:36608681; moderate (autosomal recessive, G2P) PMID:36608681; strong (autosomal recessive, PanelApp Australia) PMID:36608681
